Set: Temsirolimus
Species: Homo sapiens
Database: Enrichr library MAGMA Drugs and Diseases
Set type: genes mapped to variants associated with a trait
Resource: https://github.com/nybell/drugsets/tree/main/DATA/GENESETS

Genes (15):
ABCB1, AKT1, BRAF, CTNNB1, EGFR, ERBB2, FBXW7, FKBP1A, KRAS, MTOR, NF2, NR1I2, PIK3CA, PTEN, VHL
